potassium:proton antiporter activity
Dictyostelium discoideum, Gene Ontology annotations

Enables the transfer of a solute or solutes from one side of a membrane to the other according to the reaction: K+(in) + H+(out) = K+(out) + H+(in).

Identifier: GO:0015386
Synonyms: potassium:hydrogen antiporter activity
Parent terms: is a solute:potassium antiporter activity; is a metal cation:proton antiporter activity
Aspect: molecular function
Evidence codes: IBA biological aspect of ancestor

Genes annotated directly: enables, IBA (4):
DDB_G0281877 DDB_G0290253 DDB_G0292830 nhe1
